Organism: Homo sapiens
Source: Enrichr library Jensen DISEASES
Set type: genes associated with a disease
Resource: http://diseases.jensenlab.org/

Genes (13):
CLEC11A, EDN3, EDNRB, GRK4, KITLG, MITF, OCA2, PAX3, SNAI2, SOX10, SPRED1, TYR, TYRP1

Set: Piebaldism
